MXI1 (MAX interactor 1, dimerization protein) (part 3 of 7)
Homo sapiens, UniBind robust binding sites

Method: ChIP-seq peaks with a well-placed motif match, within 1000 bases of a transcription start site; from most of the collection's experiments

Genes with a site, most supported first, continued:
ZBTB24, ZBTB24-DT, WASF1, CDC40, CDK19, AMD1, GTF3C6, SLC60A2, SLC60A2-DT, HDAC2, ENSG00000228624, TSPYL4, KPNA5, CENPW, ECHDC1, SLC18B1, SNORD101, SGK1, AHI1, AHI1-DT, EPM2A, AL023806.1, KATNA1, LATS1, LOC645967,
PCMT1, ZBTB2, DCPH1, RMND1, MTRF1L, CNKSR3, LOC101928868, ENSG00000288520, SCAF8, TFB1M, TMEM181, RSPH3, TAGAP-AS1, MRPL18, QKI, ENSG00000270419, RNASET2, ENSG00000249141, TBP, GPR146, MICALL2, ENSG00000225981, CHST12, AP5Z1, WIPI2,
ACTB, ENSG00000235944, ENSG00000291099, AC004895.1, FAM220A, SMIM10L3, RAC1, DAGLB, KDELR2, ZNF12, RPA3, PHF14, ARL4A, ANKMY2, SNX13, ENSG00000279048, SNHG26, KLHL7, ENSG00000230658, MALSU1, CCDC126, CBX3, HNRNPA2B1, HIBADH, GARS1,
KBTBD2, EEPD1, MATCAP2, C7orf25, COA1, UBE2D4, YKT6, PURB, AC004854.2, SNHG15, UPP1, CCT6A, PSPH, CHCHD2, GUSB, ASL, TPST1, RABGEF1, AC027644.3, ENSG00000291153, PMS2P4, POM121, AC211476.2, FZD9, BAZ1B,
TBL2, ABHD11, LIMK1, GTF2I, RHBDD2, MIR4651, TMEM120A, YWHAG, PHTF2, TMEM60, RUNDC3B, ENSG00000105793, ENSG00000280440, AKAP9, CYP51A1, CYP51A1-AS1, FAM133B, VPS50, SDHAF3, ASNS, LMTK2, ARPC1A, ENSG00000284292, LOC105375421, PDAP1,
BUD31, ZNF789, ZKSCAN1, LAMTOR4, ENSG00000288976, ZCWPW1, MEPCE, MOSPD3, SRRT, PLOD3, ZNHIT1, PRKRIP1, ORAI2, ORC5, ENSG00000228393, PRKAR2B, BCAP29, AC004839.2, CBLL1, CBLL1-AS1, IMMP2L, CPED1, IQUB, WASL, WASL-DT,
NRF1, AC078846.1, CEP41, NUP205, ZC3HAV1L, ZC3HAV1, LUC7L2, AC083880.1, KDM7A, KDM7A-DT, SLC37A3, EZH2, ZNF398, KRABD3, REPIN1, ABCB8, CDK5, SLC4A2, LOC128092247, FASTK, AGAP3, CHPF2, ACTR3B, ENSG00000289146, LMBR1,
DNAJB6, ESYT2, CLN8, KBTBD11-OT1, VPS37A, CNOT7, ASAH1, ENSG00000245281, ATP6V1B2, REEP4, PPP3CC, CCAR2, TNFRSF10A, TNFRSF10A-DT, R3HCC1, SLC25A37, PBK, LOC100130612, GTF2E2, UBXN8, TTI2, RAB11FIP1, ASH2L, BAG4, LSM1,
ANK1, VDAC3, RNF170, MIR4469, HOOK3, ATP6V1H, TGS1, TMEM68, RPS20, SNORD54, ENSG00000253603, BPNT2, RAB2A, MYBL1, ENSG00000245910, PPP1R42, LACTB2, XKR9, ENSG00000285579, ELOC, TMEM70, ZFAND1, OSGIN2, NBN, TRIQK,
TMEM67, TP53INP1, CFAP418, CFAP418-AS1, FBXO43, YWHAZ, ENSG00000253669, AZIN1, ENSG00000289653, ENSG00000253320, LRP12, EIF3E, NUDCD1, ENY2, SYBU, ENSG00000248050, TAF2, AP005717.2, DSCC1, ZHX2, AC016405.2, ENSG00000272384, DERL1, C8orf76, TYW2,
RNF139-DT, RNF139, NDUFB9, TATDN1, PVT1, CYRIB, ENSG00000253720, ST3GAL1, ENSG00000289050, ENSG00000261220, ZFAT, PTK2, TSNARE1, TOP1MT, RN7SKP175, EEF1D, TIGD5, MAPK15, PLEC, GPAA1, HGH1, DGAT1, FBXL6, SLC52A2, CPSF1,
AC233992.3, VPS28, TMEM276-ZFTRAF1, TMEM276, KIFC2, ARHGAP39, ZNF34, ZNF7, COMMD5, ZNF250, SMARCA2, AK3, AL353151.2, KDM4C, NFIB, MTAP, ENSG00000264545, CAAP1, IFT74, IFT74-AS1, DNAJA1, UBE2R2, UBAP2, ENSG00000288949, NUDT2,
DNAJB5, DNAJB5-DT, ATOSB, RUSC2, CCDC107, RMRP, ARHGEF39, RNF38, TOMM5, ENSG00000256966, PTAR1, KLF9, ABHD17B, C9orf85, TLE4, UBQLN1, UBQLN1-AS1, AGTPBP1, NAA35, CKS2, BICD2, CARD19, LOC101927993, AL133477.2, PRXL2C,
TSTD2, NCBP1, TRMO, AL499604.1, TRIM14, CORO2A, TMEM38B, CTNNAL1, TMEM245, EPB41L4B, PALM2AKAP2, KIAA1958, ENSG00000230185, INIP, SNX30, SNX30-DT, RAB14, RBM18, MRRF, WDR38, GOLGA1, RABEPK, HSPA5, HSPA5-DT, NIBAN2,
TTC16, PTRH1, AK1, DPM2, NAIF1, SLC25A25, BBLN, SLC27A4, CERCAM, GLE1, DYNC2I2, SET, NUP188, DOLK, CRAT, ENSG00000204055, IER5L, TOR1A, FNBP1, FUBP3, EXOSC2, LOC128092248, NUP214, FAM78A, UCK1,
MED27, SURF1, SURF2, SURF4, STKLD1, CACFD1, SLC2A6, RNU6ATAC, UBAC1, LINC02846, SEC16A, C9orf163, NOTCH1, NALT1, MIR4674, RABL6, PHPT1, EDF1, TRAF2, MIR4479, FBXW5, C8G, SAPCD2, DPP7, GRIN1,
NELFB, ZMYND19, ARRDC1-AS1, PPP2R3B, AL732314.6, SLC25A6, TBL1X, TXLNG, PDHA1, EIF1AX, CXorf58, APOO, KLHL15, ZFX, POLA1, MID1IP1, AF241728.2, MED14, ENSG00000234636, KRABD4, ZNF41, ENSG00000196741, UXT, UXT-AS1, ZNF81,
SLC38A5, FTSJ1, WDR13, PIM2, WDR45, SYP, HSD17B10, FAM120C, LINC01278, SNX12, TAF1, XIST, ENSG00000278039, PBDC1, PGK1, MORF4L2, ENSG00000231154, ALG13, STEEP1, THOC2, ZDHHC9, PABIR3, PABIR2, ZNF449, ZNF75D,
EOLA1, ENSG00000241489, EOLA1-DT, EOLA2, EOLA2-DT, VMA21, AF274853.1, NSDHL, CETN2, BCAP31, ABCD1, HCFC1, TMEM187, EMD, PLXNA3, LAGE3, ENSG00000272438, KLHL17, PLEKHN1, SDF4, B3GALT6, INTS11, CPTP, RN7SL657P, AL691432.2,
CDK11B, FO704657.1, TMEM52, SKI, PANK4, ENSG00000227589, GFOD3P, C1orf174, PLEKHG5, NOL9, TAS1R1, PHF13, THAP3, DNAJC11, RERE, MIR34AHG, LNCTAM34A, PIK3CD-AS2, KIF1B, TARDBP, EXOSC10, ENSG00000230337, NPPB, PLOD1, MIIP,
TNFRSF8, DHRS3, ENSG00000288927, KAZN, TMEM51, TMEM51-AS1, EFHD2, LOC124903852, AGMAT, ENSG00000237301, SPEN, SPEN-AS1, SZRD1, CROCCP3, MICOS10, ENSG00000158747, MICOS10-DT, ENSG00000270136, ECE1, LINC02596, RAP1GAP, CDC42, ENSG00000285752, LUZP1, ENSG00000289014,
ASAP3, SRSF10, STPG1, RCAN3, ENSG00000290006, AHDC1, PPP1R8, ENSG00000286433, DNAJC8, MED18, SNORA73A, TRNAU1AP, SNHG12, SNORA16A, ENSG00000289291, KPNA6, MARCKSL1, HPCA, RNF19B, ZNF362, ZMYM4, AGO1, AGO3, AL139286.2, STK40,
MRPS15, MANEAL, MYCBP, PPIE, TRIT1, MYCL, SMAP2, ZFP69, NFYC, ENSG00000272145, CTPS1, ENSG00000287587, ERMAP, SNORD46, TESK2, ENSG00000288208, MMACHC, CCDC163, MAST2, MKNK1, SPATA6, NRDC, BTF3L4, ZFYVE9, TUT4,
SSBP3, JUN, LOC101926907, ENSG00000290013, NFIA, USP1, MIR6068, ALG6, PGM1, ENSG00000288804, SLC35D1, LRRIQ3, FPGT, FPGT-TNNI3K, RABGGTB, SNORD45C, PRKACB, ENSG00000271576, SAMD13, RPF1, SYDE2, SELENOF, HS2ST1, KYAT3, RBMXL1,
ZNF644, TGFBR3, RPAP2, GLMN, DR1, ENSG00000223745, MIR760, AL049796.1, ABCD3, AC118469.2, ALG14, TLCD4, PTBP2, DPYD, DBT, ENSG00000230287, RTCA, ENSG00000224616, CDC14A, DPH5, DPH5-DT, ENSG00000290126, TAF13, ATXN7L2, GSTM3,
AHCYL1, STRIP1, LOC105378895, CEPT1, DRAM2, INKA2, INKA2-AS1, MAGI3, SIKE1, VANGL1, ATP1A1-AS1, MAN1A2, PIAS3, PEX11B, GNRHR2, PRKAB2, ENSG00000180867, AC242426.2, ACP6, H2AC20, BOLA1, VPS45, ENSG00000285184, ANP32E, RNU2-17P,
RPRD2, FALEC, PRUNE1, MINDY1, LYSMD1, ENSG00000163156, PIP5K1A, PSMD4, RFX5, RFX5-AS1, TUFT1, AL365436.2, SNX27, S100A16, JTB, JTB-DT, CHRNB2, LOC107985206, PMVK, AL451085.1, PYGO2, ENSG00000271380, EFNA4, EFNA4-EFNA3, DPM3,
GBA1, HCN3, FDPS, ASH1L-AS1, ENSG00000203761, PMF1, PMF1-BGLAP, TSACC, CCT3, MEF2D, PRCC, AL590666.5, LRRC71, DUSP23, TAGLN2, IGSF9, IGSF8, PEA15, DCAF8, DCAF8-DT, PEX19, PFDN2, NIT1, TOMM40L, ENSG00000289141,
ATF6, ATF6-DT, UAP1, ENSG00000259788, UCK2, TMCO1, CREG1, TIPRL, ATP1B1, VAMP4, SUCO, CACYBP, LOC105371622, RASAL2, RASAL2-AS1, RALGPS2, ENSG00000273062, FAM20B, LAMC1, TSEN15, ZBTB41, ENSG00000290127, DDX59-AS1, CSRP1, CSRP1-AS1,
PPP1R12B, ACTG1P25, ENSG00000291234, RABIF, KLHL12, PPFIA4, AL592146.2, ETNK2, ELK4, SLC45A3, RAB29, AC119673.1, SLC41A1, ENSG00000286619, CR1L, CD46P1, CD46, ENSG00000203709, NENF, LOC105372906, AC092803.1, AC092803.4, LYPLAL1, LYPLAL1-DT, HLX,
HLX-AS1, ENSG00000289142, MIA3, BROX, AIDA, TP53BP2, ENSG00000288999, ENAH, ENSG00000289602, H3-3A, ENSG00000272562, LIN9, TRIM11, H2AC25, H2BC26, RNF187, ENSG00000279306, RHOU, RAB4A, RAB4A-AS1, CCSAP, C1orf198, ENSG00000223393, GNPAT, FSAF1,
DISC1, COA6, COA6-AS1, TARBP1, LINC01132, LNCATV, SNORA14B, ARID4B, GGPS1, GNG4, LGALS8, LGALS8-AS1, FH, OPN3, CHML, AL133390.1, SMYD3, SCCPDH, ZNF670-ZNF695, ZNF670, ZMYND11, KLF6, ASB13, TAF3, UPF2,
SEC61A2, CAMK1D, ENSG00000289395, CCDC3, PHYH, HACD1, STAM, STAM-DT, MIR1915HG, MLLT10, DNAJC1, COMMD3, COMMD3-BMI1, BMI1, RAB18, ARHGAP12, KIF5B, EPC1-AS1, ITGB1, ITGB1-DT, PARD3, ENSG00000226386, CREM, AL392046.1, CCNY,
ENSG00000271335, ZNF37A, ENSG00000283930, CSGALNACT2, CSGALNACT2-DT, ZNF239, ZNF488, RHOBTB1, LOC107984236, ARID5B, ADO, NRBF2, REEP3, DNAJC12, HK1, SAR1A, LRRC20, PALD1, VSIR, ANXA7, CAMK2G, KAT6B, SAMD8, ZNF503, ZNF503-AS2,
AC010997.3, TMEM254, ENSG00000230091, AL844892.2, BMPR1A, AC067750.1, ATAD1, CFL1P1, KLLN, MLDHR, STAMBPL1, PANK1, RPP30, HECTD2, PPP1R3C, FGFBP3, FGFBP3-AS1, BTAF1, IDE, KIF11, EXOC6, TBC1D12, SORBS1, ENTPD1-AS1, TLL2,
TM9SF3, LCOR, FRAT1, MARVELD1, ZFYVE27, CNNM1, SLC25A28, ENSG00000260475, BLOC1S2, NFKB2, PSD, CUEDC2, SLC68A1, SFR1, SMNDC1, LOC105378482, SHOC2, BBIP1, CASP7, ABLIM1, HSPA12A, ENO4, SHTN1, AC023283.1, PDZD8,
NANOS1, LINC03036, EIF3A, ENSG00000289126, GRK5, INPP5F, SEC23IP, NSMCE4A, TACC2, PLEKHA1, FAM24B, C10orf88B, C10orf88, BUB3, FAM53B, ABRAXAS2, AL731577.2, ENSG00000289280, CTBP2, AL157888.1, FANK1, PPP2R2D, BNIP3, INPP5A, TUBGCP2,
ZNF511, PKP3, LOC124906938, PHRF1, IRF7, DEAF1, PIDD1, AP2A2, DUSP8, KRTAP5-AS1, CTSD, AC068580.1, ENSG00000250644, KCNQ1OT1, ART5, ARFIP2, TIMM10B, ENSG00000283977, DENND2B, ENSG00000289518, SBF2-AS1, SBF2, ADM, CTR9, GALNT18,
BMAL1, ENSG00000290083, BTBD10, AC021269.3, PSMA1, SERGEF, E2F8, LGR4, KIF18A, ARL14EP, ARL14EP-DT, ELP4, IMMP1L, QSER1, DEPDC7, C11orf91, CAPRIN1, LOC101929918, ABTB2, API5, TTC17, AC087276.2, EXT2, AC116021.1, MDK,
CHRM4, ZNF408, ARHGAP1, PACSIN3, PSMC3, NUP160, SSRP1, MED19, TMX2, TMX2-CTNND1, TMEM132A, ENSG00000256196, VWCE, SYT7, TMEM258, FEN1, MIR611, FADS3, RAB3IL1, FTH1, ENSG00000279491, EEF1G, ENSG00000289562, POLR2G, ZFTA,
SPINDOC, MARK2, COX8A, ENSG00000256100, ENSG00000288852, VEGFB, AP001453.1, PRDX5, TRMT112, CDC42BPG, BATF2, LOC105369344, FRMD8, NEAT1, ENSG00000278144, ENSG00000278050, MALAT1, ZNRD2, ENSG00000260233, MAP3K11, SIPA1, RNASEH2C, FIBP, SART1, BANF1,
EIF1AD, KLC2, LOC124902694, RIN1, SLC29A2, AP001107.5, ZDHHC24, ACTN3, CTSF, LRFN4, KDM2A, GSTP1, FAM86C2P, KMT5B, PPP6R3, GAL, TESMIN, TPCN2, CCND1, ENSG00000285693, ATG16L2, FCHSD2, ARHGEF17, SPCS2, XRRA1,
NEU3, RPS3, SNORD15A, UVRAG, ENSG00000255507, EMSY, EMSY-DT, TSKU, TSKU-AS1, AAMDC, KCTD14, CCDC83, ENSG00000279742, PICALM, SMCO4, MRE11, ANKRD49, BIRC3, BIRC2, ENSG00000288833, TMEM123-DT, DCUN1D5, ACAT1, AP002433.1, POGLUT3,
ZC3H12C, ALG9, PIH1D2, NKAPD1, TIMM8B, SDHD, ENSG00000255292, ZW10, USP28, ATP5MG, AP001267.1, ENSG00000285827, AP001267.2, TMEM25, TTC36-AS1, DDX6, AP004609.3, BCL9L, CENATAC, ENSG00000255121, SLC37A4, C2CD2L, OAF, AP000926.2, SLC37A2,
HYLS1, DDX25, PUS3, APLP2, SNX19, DCP1B, AC005342.1, TEAD4, CRACR2A, ENSG00000283138, FERRY3, RAD51AP1, ENSG00000272921, SCNN1A, ING4, AC125494.1, PTMS, P3H3, CDCA3, USP5, ATN1, EMG1, PHB2, ENSG00000290146, PEX5,
AC018653.1, NECAP1, ENSG00000279865, GABARAPL1, DUSP16, CDKN1B, AC008115.1, AEBP2, C2CD5, ENSG00000250166, TM7SF3, MED21, PPFIBP1, IPO8, AC012673.1, CAPRIN2, DENND5B, DENND5B-AS1, DNM1L, PKP2, SLC2A13, GXYLT1, YAF2, TMEM117, ARID2,
ENSG00000289229, SLC38A4-AS1, SENP1, PFKM, LMBR1L, SPATS2, BCDIN3D, AQP6, RACGAP1, LIMA1, ATF1, POU6F1, SMAGP, SCN8A, KRT18, KRT8, TNS2, SPRYD3, SLC61A1, COPZ1, ENSG00000289854, BLOC1S1, ENSG00000258311, CDK2, PMEL,
AC025162.1, MYL6B, MYL6, MYL6B-AS1, SMARCC2, TIMELESS, NACA, HSD17B6, STAT6, LRP1, COXFA4L2, DDIT3, MBD6, OS9, TSFM, CTDSP2, LRIG3, LRIG3-DT, MIRLET7IHG, AC048341.2, MIRLET7I, LINC01465, SRGAP1, TBC1D30, GNS,
ENSG00000288591, TMBIM4, ENSG00000228144, RAB3IP, RAB3IP-DT, KCNMB4, FAABTP, RAB21, AC025257.1, OSBPL8, ENSG00000257526, ZDHHC17, CSRP2, AC124784.1, DUSP6, AC010201.3, SOCS2, SOCS2-AS1, LTA4H, BLTP3B, BLTP3B-DT, GAS2L3, AC010205.1, LINC00485, GLT8D2,
HCFC2, NFYB, TCP11L2, TMEM263, TMEM263-DT, MTERF2, SART3, ISCU, MIR4496, SSH1, TCHP, GIT2, IFT81, ATP2A2, ARPC3, PPP1CC, SH2B3, BRAP, ACAD10, ALDH2, TRAFD1, OAS3, TBX3, SPRING1, RNFT2,
FBXO21, WSB2, TAOK3, SUDS3, LOC124903031, CIT, RAB35, RAB35-AS1, COX6A1, ENSG00000111780, COQ5, CABP1, UNC119B, ACADS, SPPL3, ENSG00000286493, KDM2B, RHOF, SETD1B, LINC01089, B3GNT4, ARL6IP4, CDK2AP1, RILPL1, UBC,
ZNF84, ZNF84-DT, CRYL1, IL17D, AL161772.1, SAP18, LOC124900339, SACS, TNFRSF19, RNF6, AL138966.2, CDK8, WASF3, ENSG00000186184, B3GLCT, N4BP2L1, PDS5B, STARD13, AL139383.1, RFXAP, EXOSC8, COG6, SUGT1P3, WBP4, KBTBD6,
KBTBD6-DT, TSC22D1, ENSG00000225727, GTF2F2, ZC3H13, CPB2-AS1, LRCH1, ESD, SUCLA2, NUDT15, RB1, RB1-DT, FNDC3A, AL161421.1, EBPL, TRIM13, MIR3613, AL137060.3, WDFY2, DHRS12, ENSG00000231856, VPS36, CKAP2, CKAP2-DT, ENSG00000290856,
DIAPH3, KLF5, TBC1D4, RBM26, RBM26-AS1, SPRY2, ABCC4, DZIP1, CLYBL, GGACT, FGF14-IT1, FGF14-AS2, ERCC5, ARGLU1, ENSG00000272274, LIG4, ABHD13, RAB20, NAXD, NAXD-AS1, ANKRD10, TUBGCP3, AL139384.2, PCID2, UPF3A,
OSGEP, APEX1, HNRNPC, TOX4, RAB2B, SLC7A7, PRMT5, PRMT5-DT, PSMB5, CDH24, HOMEZ, PPP1R3E, ZFHX2, PCK2, RNF31, ENSG00000259529, IRF9, GMPR2, NEDD8, NEDD8-MDP1, SDR39U1, ENSG00000258744, G2E3, SCFD1, AP4S1,
STRN3, ARHGAP5, ENSG00000258655, RNU6-8, SPTSSA, CFL2, ENSG00000151327, BRMS1L, AL162311.3, GEMIN2, PNN, PNN-AS1, MIA2, MIA2-AS1, DORIP1, ENSG00000258633, PRPF39, PRPF39-DT, MIS18BP1, POLE2, KLHDC2, RN7SL2, AL627171.1, ENSG00000282885, SAV1,
ENSG00000289866, PYGL, ERO1A, PSMC6, FERMT2, AL352979.4, CDKN3, KTN1, KTN1-AS1, AP5M1, EXOC5, ACTR10, PSMA3, PPM1A, C14orf39, SIX4, TRMT5, SLC38A6, PPP2R5E, ENSG00000261242, SGPP1, HSPA2-AS1, HSPA2, FNTB, PALS1,
PIGH, DCAF5, ERH, SLC39A9, SUSD6, COX16, PCNX1, AC004825.2, MIR4505, ZNF410, YLPM1, DLST, MLH3, IFT43, ISM2, SNW1, SLIRP-OT1, SPATA7, ZC3H14, TDP1, ENSG00000275198, ATXN3, CHGA, ITPK1, ATG2B,
GSKIP, CCDC85C, AL160313.1, EML1, EVL, WARS1, WDR25, PPP2R5C, ENSG00000289049, AL118558.3, ENSG00000289482, ZNF839, ANKRD9, TRAF3, CKB, KLC1, ZFYVE21, XRCC3, INF2, ZBTB42, VESTAR, BRF1, PACS2, UBE3A, TJP1,
AC022613.2, MTMR10, ENSG00000259720, SLC12A6, LPCAT4, GOLGA8B, ZNF770, FSIP1, LOC105370941, GPR176, GPR176-DT, SRP14, SRP14-DT, GCHFR, DNAJC17, ZFYVE19, OIP5-AS1, OIP5, NUSAP1, LOC105370791, JMJD7-PLA2G4B, JMJD7, AC020659.2, HAUS2, LRRC57,
ENSG00000285942, TTBK2, MAP1A, SERF2, CTDSPL2, ENSG00000259595, AFG2B, AC090527.3, SLC12A1, CTXN2, USP8, AP4E1, ENSG00000273674, SCG3, TMOD3, CCPG1, PIERCE2, PRTG, TCF12, FAM81A, RORA, AC009560.1, TPM1, ENSG00000259498, HERC1,
SNX1, CIAO2A, PPIB, PLEKHO2, ENSG00000249240, RAB11A, DIS3L, DIS3L-AS1, SNORD16, SNORD18A, SMAD3, ENSG00000259347, SMAD3-AS1, RNU6-1, PIAS1, FEM1B, ENSG00000260657, ANP32A, GLCE, ENSG00000245750, TLE3, LRRC49, THAP10, ARIH1, ENSG00000261423,
AC090826.2, CSK, RPP25, ENSG00000260483, SIN3A, PTPN9, SNX33, ENSG00000246877, ISL2, SCAPER, TSPAN3, PEAK1, HMG20A, CIB2, CTSH, RASGRF1-AS1, ST20-MTHFS, ENSG00000288604, ZFAND6, TLNRD1, LOC128071545, STARD5, LOC105370921, MEX3B, SH3GL3,
UBE2Q2P1, LINC00933, ENSG00000291159, NMB, DET1, ENSG00000173867, POLG, POLG-DT, MIR9-3HG, AC133637.2, IQGAP1, MAN2A2, VPS33B, VPS33B-DT, AC068831.6, ENSG00000284946, ENSG00000289200, IGF1R, ADAMTS17, TARS3, POLR3K, SNRNP25, NPRL3, HBA1, ENSG00000290010,
LUC7L, AXIN1, NME4, ENSG00000279441, ANTKMT, LMF1, UBE2I, AC120498.9, NME3, SNORA64, ENSG00000260778, CCNF, PDPK1, ELOB, AC092117.1, FLYWCH1, KREMEN2, PAQR4, ZNF213, ZNF213-AS1, TIGD7, ZNF75A, ZNF174, ZSCAN32, NAA60,
ZNF597, ENSG00000263212, CREBBP, ADCY9, LOC105371062, LINC01569, ROGDI, ENSG00000285952, EEF2KMT, USP7, DEXI, TXNDC11, ENSG00000262420, PARN, ABCC1, ENSG00000260430, GPRC5B, SMG1P3, ENSG00000291073, ENSG00000258186, RBBP6, ENSG00000262587, LCMT1P1, CLN3, ENSG00000261832,
AC009133.4, MVP, ENSG00000247735, TMEM219, TAOK2, PPP4C, MAPK3, CORO1A, CD2BP2, ENSG00000260219, SEPHS2, ZNF768, ENSG00000278922, ZNF747, ENSG00000261459, ZNF764, ZNF785, AC093249.2, ENSG00000288983, RNF40, CFAP119, FBXL19-AS1, ZNF646, VKORC1, ENSG00000255439,
KAT8, AC135050.5, SHCBP1, GPT2, SIAH1, AKTIP, NLRC5, CCDC102A, CNOT1, SLC38A7, TK2, CKLF, CKLF-CMTM1, DYNC1LI2, DYNC1LI2-DT, PHAF1, ZDHHC1, HSD11B2, AC009061.1, AC027682.4, ENKD1, C16orf86, EDC4, DUS2, DDX28,
AC020978.4, PLA2G15, ZFP90, NIP7, COG8, MIR1538, PDPR, AARS1, DDX19B, FCSK, IL34, MTSS2, ENSG00000260156, VAC14, PHLPP2, AC009097.4, ZNF821, ZFHX3, PSMD7, PSMD7-DT, ZNRF1, AC099508.1, BCAR1, GAN, ENSG00000289067,
CMIP, MPHOSPH6, ENSG00000261029, HSBP1, CDH13-AS2, ENSG00000288849, MLYCD, TAF1C, COTL1, KIAA0513, ENSG00000289551, MIR5093, MTHFSD, FLJ30679, SLC7A5, CYBA, CDT1, ACSF3, SLC22A31, VPS9D1, ZNF276, SPIRE2, TUBB3, AC092143.2, DEF8,
DRC4, URAHP, TLCD3A, CRK, RILP, RPA1, SMYD4, HIC1, SGSM2, METTL16, PAFAH1B1, HASPIN, ANKFY1, PSMB6, RNF167, SLC25A11, SLC16A13, ACADVL, ELP5, CTDNEP1, NEURL4, TMEM102, CHRNB1, ZBTB4, ENSG00000181222,
SHBG, FXR2, DNAH2, KDM6B, AC129492.2, VAMP2, ENSG00000263620, RANGRF, ZNF18, ENSG00000289910, MAP2K4, RPL21P122, HS3ST3A1, ADORA2B, CENPV, COPS3, RAI1, AC087164.1, LLGL1, SHMT1, AKAP10, NATD1, ENSG00000289453, ENSG00000263368, NLK,
AC002094.4, ENSG00000279532, SLC46A1, AC015917.2, FLOT2, AC024267.6, MYO18A, ABHD15, GIT1, NSRP1, AC104984.2, hsa-mir-423, MIR423, MIR3184, GOSR1, RHOT1, AC079336.1, AC079336.4, ENSG00000279781, CCT6B, ZNF830, ENSG00000267321, ENSG00000289110, PCGF2, RPL19,
MIEN1, IKZF3, PSMD3, THRA, CASC3, CDC6, P3H4, FKBP10, KLHL11, RAB5C, ENSG00000267261, ENSG00000267658, AC099811.5, TUBG2, PLEKHH3, AC100793.2, VPS25, ENSG00000279602, DUSP3, TMEM101, LSM12, UBTF, CCDC43, ENSG00000279879, C1QL1,
PLCD3, ACBD4, ENSG00000261575, ENSG00000291018, GOSR2, ENSG00000261886, ENSG00000262633, TTLL6, ENSG00000250282, LRRC59, LUC7L3, UTP18, HLF, DGKE, C17orf67, TRIM25, AC015912.3, MKS1, LPO, LOC105371841, SUPT4H1, RAD51C, TEX14, IGBP1C, PPM1E,
SKA2, YPEL2, APPBP2, ENSG00000259349, CYB561, DCAF7, ENSG00000288894, TACO1, MAP3K3, STRADA, PRR29, ICAM2, SNORD104, SNHG25, SNORA50C, ENSG00000281311, TEX2, CEP95, SMURF2, AXIN2, PRKCA, ENSG00000289587, PSMD12, NOL11, AC005332.4,
ENSG00000290793, RPL38, NHERF1, ENSG00000266036, MIR3615, FDXR, KCTD2, ATP5PD, MIF4GD, MIF4GD-DT, MIR3678, GALK1, H3-3B, TRIM47, MRPL38, FOXJ1, RNF157-AS1, UBALD2, RHBDF2, AC111182.1, TMC6, PGS1, CANT1, C1QTNF1-AS1, CBX2,
CBX4, GAA, RNF213, BAIAP2, CEP131, TEPSIN, NDUFAF8, ENSG00000289182, AC139530.1, ENSG00000262660, MRPL12, RAC3, MYL12A, AP005329.3, ZBTB14, ARHGAP28, ENSG00000266441, MTCL1, TWSG1, TWSG1-DT, VAPA, NAPG, IMPA2, PRELID3A, PSMG2,
RBBP8, AC090912.1, MIR4741, CABLES1, SLC35D4, SS18, GAREM1, LOC112268208, ZNF397, INO80C, ENSG00000267140, ENSG00000289891, MOCOS, COSMOC, SMAD7, CFAP53, MBD1, ELAC1, ENSG00000267699, TCF4, TXNL1, FECH, SEC11C, ZCCHC2, BCL2,
TMX3, TIMM21, FBXO15, CYB5A, PTGR3, ATP9B, SLC66A2, POLRMT, FGF22, MED16, RNU6-9, R3HDM4, ARID3A, ABCA7, ENSG00000279753, CBARP, ENSG00000267778, GAMT, PLK5, AC027307.1, MEX3D, ABHD17A, MKNK2, IZUMO4, MOB3A,
LINGO3, ZNF554, ENSG00000288906, GNA11, HMG20B, PIP5K1C, PIAS4, MAP2K2, MPND, CHAF1A, HDGFL2, FEM1A, AC005523.1, TRIP10, INSR, PEX11G, ZNF358, TRAPPC5, ELAVL1, ENSG00000289255, AC022146.2, ENSG00000167774, RPS28, NDUFA7, ZNF559,
ZNF559-ZNF177, ZNF121, MIR4322, S1PR2, TYK2, ILF3-DT, DNM2, MIR638, C19orf38, LDLR, RAB3D, ELOF1, ZNF563, ZNF442, ZNF443, ENSG00000268870, MAN2B1, WDR83, WDR83OS, ENSG00000269590, GET3, HOOK2, GCDH, SYCE2, NFIX,
ENSG00000267598, MRI1, PRKACA, ADGRE3, ZNF333, TPM4, CHERP, AC008764.6, AC008764.7, SMIM7, ENSG00000268790, TMEM38A, MYO9B, HAUS8, USE1, NR2F6, ANO8, FCHO1, AC005759.1, GDF15, MIR3189, CRTC1, UPF1, SLC25A42, TMEM161A,
ENSG00000064489, RFXANK, ENSG00000213999, BORCS8, SUGP1, MAU2, PBX4, ENSG00000266904, ZNF56P, ZNF253, UQCRFS1, UQCRFS1-DT, PLEKHF1, AC008798.2, ZNF507, CEP89, FAAP24, ENSG00000289378, CEBPA, CEBPA-DT, CEBPG, LSM14A, UBA2, LOC124904695, GRAMD1A,
ENSG00000269303, LIN37, ENSG00000280194, ZNF540, ZNF571, ZNF573, ENSG00000267422, AC005625.1, ECH1, FBXO17, AC011455.6, AC010605.1, PAF1, MED29, ZFP36, SUPT5H, EID2B, AC011500.3, ZNF546, SERTAD3, NUMBL, ARHGEF1, ZNF526, GSK3A, ENSG00000279539,
ENSG00000268643, ENSG00000213904, PHLDB3, ZNF284, ZNF180, PVR, CLPTM1, NKPD1, RTN2, FBXO46, ENSG00000267395, SIX5, IRF2BP1, PPP5C, PNMA8A, CALM3, SAE1, LOC124904731, BICRA, AC010519.1, BICRA-AS2, NOP53, SYNGR4, TMEM143, AC022154.1,
BAX, SNRNP70, FLT3LG, ENSG00000273189, RPL13A, SCAF1, PTOV1, PTOV1-AS1, NR1H2, ENSG00000142539, CLEC11A, ENSG00000267905, ENSG00000269403, ENSG00000269388, LINC01530, ZNF616, ZNF480, AC010320.3, ZNF808, LOC137778871, LOC122539214, ZNF600, ZNF888, ENSG00000269646, ZNF816,
ZNF816-ZNF321P, ZNF845, ZNF765, ZNF813, RPS9, AC245052.1, PPP1R12C, ENSG00000267110, ZNF524, FIZ1, ZNF865, ZNF580, AC006116.9, ZNF542P, ZNF543, ZNF550, ZNF256, ZNF544, ENSG00000283515, ZNF8-ERVK3-1, ZNF8-DT, ZNF8, ERVK3-1, SH3YL1, ACP1,
ITGB1BP1, CPSF3, TAF1B, GRHL1, LOC105373422, HPCAL1, ROCK2, E2F6, RDH14, LAPTM4A, SDC1, RHOB, UBXN2A, ADCY3, DNMT3A, DTNB, SELENOI, ADGRF3, SLC35F6, CGREF1, PREB, ZNF513, NRBP1, BABAM2, RBKS,
PPP1CB, LOC100505774, SPDYA, AC097724.1, MEMO1, RASGRP3, FEZ2, HEATR5B, GPATCH11, EIF2AK2, SULT6B1, CEBPZOS, DHX57, MORN2, EML4, EML4-AS1, COX7A2L, AC010883.3, DYNC2LI1, PREPL, CAMKMT, SRBD1, PRKCE, EPAS1, RHOQ,
ATP6V1E2, SOCS5, ENSG00000222005, FOXN2, LOC105374593, ENSG00000115239, ENSG00000289065, SPTBN1, RPS27A, CLHC1, CCDC88A, VRK2, AC068193.1, FANCL, AC007250.1, LOC107985767, ENSG00000289855, FAM161A, ENSG00000289247, TMEM17, EHBP1, UGP2, ENSG00000289943, VPS54, PELI1,
SERTAD2, SLC1A4, RAB1A, LOC105369167, MEIS1, ETAA1, LINC01829, C1D, PPP3R1-AS1, AC017083.1, AAK1, C2orf42, SNRPG, TIMCC, AC022201.2, ATP6V1B1-AS1, TEX261, LOC105374796, ENSG00000258881, RAB11FIP5, AC010913.1, CCT7, FBXO41, DUSP11, STAMBP,
DGUOK, MRPL53, POLE4, GCFC2, AC005034.6, SUCLG1, ENSG00000289076, TMSB10, AC022210.2, RETSAT, ELMOD3, SH2D6, AC062037.3, USP39, ENSG00000232504, KDM3A, MRPS5, ZNF514, SNRNP200, NCAPH, CNNM4, CNNM3, ENSG00000289135, SEMA4C, INPP4A,
AC079447.1, C2orf15, CNOT11, RNF149, MIR5696, SLC67A2, TMEM182, TGFBRAP1, UXS1, CCDC138, ZC3H6, TTL, MAP3K2, MAP3K2-DT, WDR33, POLR2D, PTPN18, SMPD4BP, MZT2A, SPOPL, ENSG00000228043, ZEB2, ENSG00000273537, ENSG00000277444, ACVR2A,
ORC4, MBD5, EPC2, ARL5A, FMNL2, PKP4, CCDC148, TANK, ENSG00000224467, COBLL1, AC019197.1, CERS6, FASTKD1, TLK1, HAT1, ENSG00000232788, MAP3K20, CDCA7, SP3, ENSG00000289296, CHN1, AC074286.1, PDE11A, UBE2E3, ENSG00000236153,
MYO1B, MYO1B-AS1, STK17B, GTF3C3, PGAP1, SF3B1, COQ10B, MOB4, FTCDNL1, C2orf69, LOC101927687, SPATS2L, KCTD18, BZW1, BZW1-AS1, NDUFB3, HYCC2, CFLAR, ALS2, ENSG00000289490, AC080075.1, RAPH1, KLF7, METTL21A, CCNYL1,
PIKFYVE, KANSL1L, AC006994.2, IKZF2, AC079610.1, FN1, ENSG00000230695, XRCC5, ARPC2, AAMP, TMBIM1, CTDSP1, AC021016.3, LOC124906119, CNPPD1, ENSG00000290093, RETREG2, ATG9A, ANKZF1, SPEGNB, ASIC4, WDFY1, ENSG00000286239, IRS1, AC010735.2,
CAB39, MIR1244-1, COPS7B, DIS3L2, AGAP1, ASB1, AC016999.1, AC124862.1, CAPN10, CAPN10-DT, MTERF4, ENSG00000289253, SEPTIN2, FARP2, ATG4B, THAP4, D2HGDH, AC114730.1, LINC03100, ENSG00000291147, SOX12, TBC1D20, SRXN1, PSMF1, AL110114.1,
SDCBP2, SDCBP2-AS1, PDYN-AS1, SNRPB, ZNF343, ENSG00000256566, IDH3B, ENSG00000228293, PCED1A, VPS16, LZTS3, ENSG00000289183, SLC4A11, AL109976.1, DNAAF9, ADISSP, CDC25B, CENPB, LINC01730, ENSG00000274949, AP5S1, PRNP, SLC23A2, CDS2, ENSG00000182621,
ANKEF1, MKKS, SLX4IP, JAG1, BTBD3, ENSG00000273998, SNRPB2, AL034428.1, DZANK1, POLR3F, SMIM26, ENSG00000284776, RALGAPA2, KIZ, APMAP, AL035661.2, ABHD12, NINL, MIR3193, KIF3B, ENSG00000287850, NOL4L, ENSG00000286311, DNMT3B, MAPRE1,
SNTA1, NECAB3, AL121906.1, TP53INP2, NCOA6, MYH7B, GSS, EDEM2, MMP24, UQCC1, CEP250, RAB5IF, DSN1, SAMHD1, MANBAL, TTI1, RPRD1B, SNHG17, IFT52, Z98752.4, FITM2, PKIG, UBE2C, ELMO2, STAU1,
ZNFX1, ZFAS1, SNORD12C, ENSG00000274760, ENSG00000277830, B4GALT5, RNF114, UBE2V1, AL161937.1, LINC01275, ADNP, ADNP-AS1, DPM1, MOCS3, MIMS2, VAPB, PRELID3B, FAM217B, PPP1R3D, PSMA7, SS18L1, HRH3, OGFR, OGFR-AS1, SLC17A9,
PPDPF, RTEL1, ENSG00000273154, SLC2A4RG, USP25, BTG3, APP, APP-DT, RWDD2B, SCAF4, RCAN1, ENSG00000288711, CBR1, ENSG00000289001, CBR3-AS1, DOP1B, AP001432.1, BRWD1, ENSG00000255568, HMGN1, ZNF295-AS1, ZBTB21, ENSG00000273796, USP18, SLC25A1
